# FRMD8

Organism: Homo sapiens
Source: miEAA, miRTarBase mature

microRNAs (30):
hsa-miR-6727-3p hsa-miR-4257 hsa-miR-124-3p hsa-miR-4708-5p hsa-miR-3187-5p hsa-miR-483-3p hsa-miR-1285-3p hsa-miR-4524a-3p hsa-miR-4252 hsa-miR-6864-3p hsa-miR-6086 hsa-miR-6499-3p hsa-miR-3116 hsa-miR-4787-3p hsa-miR-4722-3p hsa-miR-5189-5p hsa-miR-4793-3p hsa-miR-6860 hsa-miR-1976 hsa-miR-612 hsa-miR-7703 hsa-miR-455-3p hsa-miR-6516-5p hsa-miR-661 hsa-miR-377-5p
hsa-miR-939-3p hsa-miR-4537 hsa-miR-874-3p hsa-miR-6747-3p hsa-miR-3672
